Organism: Homo sapiens
Source: Enrichr library PFOCR Pathways 2023
Set type: genes read from a pathway figure of a published paper
Resource: https://pfocr.wikipathways.org/

Genes (11):
PI3, ANP32E, FOS, FOXA1, ATRX, NPM1, SKP2, DEK, CDH1, DAXX, HJURP

Gene list: PMC7106732 F2
Study: PMC7106732
